# decreased histone H4-K12 acetylation during vegetative growth

Organism: Schizosaccharomyces pombe
Source: PomBase single-locus phenotype annotations

A cellular process phenotype observed in the vegetative growth phase of the life cycle in which acetylation of lysine at position 12 of histone H4 occurs to a lower extent than normal.

Genes whose perturbation gives this phenotype (4):
- alp5 (chromatin-remodeling complex subunit Arp4): alp5-1134 (amino_acid_mutation, Not assayed or wild type, microscopy) PMID:15483052
- set1 (histone H3-K4 methyltransferase Set1): set1delta (deletion, Western blot assay) PMID:12193658
- oca2 (serine/threonine protein kinase Oca2): oca2delta (deletion, Chromatin immunoprecipitation experiment) PMID:20404084
- cha4 (transcription factor Cha4): cha4delta (deletion, Chromatin immunoprecipitation experiment) PMID:20404084

Identifier: FYPO:0005014
Synonyms: decreased histone H4K12 acetylation during vegetative growth; reduced histone H4-K12 acetylation during vegetative growth
Parent terms: is a decreased histone acetylation during vegetative growth; is a decreased histone H4 acetylation during vegetative growth
